Organism: Mus musculus
Source: miEAA, GO Annotations indirect mature

microRNAs (3):
- mmu-miR-3082-5p
- mmu-miR-3105-5p
- mmu-miR-665-3p

microRNA set: regulation of adipose tissue development (GO:1904177)
